Organism: Caenorhabditis elegans
Source: WormBase phenotype annotations (part 2 of 2)

Genes whose perturbation gives this phenotype, continued:
- K04G11.1 (uncharacterized protein): (RNAi) WBPaper00046421
- ceh-31: (RNAi) WBPaper00040280
- mlt-8: (RNAi) WBPaper00040984
- nhr-265: (RNAi) WBPaper00040863
- linc-37: (RNAi) WBPaper00049772
- ndub-10: (RNAi) WBPaper00024269; (RNAi) WBPaper00045028
- nuo-1: (RNAi) WBPaper00045028; (RNAi) WBPaper00049830
- drh-1: (RNAi) WBPaper00026593
- B0207.11: (RNAi) WBPaper00046421
- mak-2 (MAP kinase-activated protein kinase mak-2): (RNAi) WBPaper00049830
- skr-1: (RNAi) WBPaper00026593; (RNAi) WBPaper00041144
- cdr-4: (RNAi) WBPaper00049830
- rotr-1: (RNAi) WBPaper00036765
- egl-8: (RNAi) WBPaper00040984
- rpn-9: (allele) WBPaper00056554; (RNAi) WBPaper00036765
- F49C12.12: (RNAi) WBPaper00028383
- cup-2: (RNAi) WBPaper00033458; (RNAi) WBPaper00041269
- vha-11: (RNAi) WBPaper00026593
- ubq-1: (RNAi) WBPaper00045401
- copg-1: (RNAi) WBPaper00042355
- npp-1: (RNAi) WBPaper00026593
- nhr-65: (RNAi) WBPaper00048645
- mrpl-16: (RNAi) WBPaper00045028
- sin-3: (RNAi) WBPaper00026593
- timm-23: (RNAi) WBPaper00041370; (RNAi) WBPaper00040984; (RNAi) WBPaper00045028
- cct-6: (RNAi) WBPaper00042355
- Y57G11C.31: (RNAi) WBPaper00028383; (RNAi) WBPaper00049531
- eif-2beta: (RNAi) WBPaper00028383
- pas-3: (RNAi) WBPaper00028383
- mir-1829.1: (RNAi) WBPaper00045028; (RNAi) WBPaper00048512
- chaf-2: (RNAi) WBPaper00065308
- mvk-1: (RNAi) WBPaper00046421
- his-30: (RNAi) WBPaper00041034
- pro-2: (RNAi) WBPaper00026593
- tra-1: (allele) WBPaper00036019; (RNAi) WBPaper00048645
- rpt-5: (RNAi) WBPaper00040984; (RNAi) WBPaper00042355
- W02D3.4 (Transmembrane protein 144 homolog): (RNAi) WBPaper00046421
- kle-2: (RNAi) WBPaper00026593
- pqm-1: (RNAi) WBPaper00049830
- ntl-4: (RNAi) WBPaper00065308
- mrps-18B: (RNAi) WBPaper00045028
- rpn-10: (allele) WBPaper00049177; (allele) WBPaper00056554
- dpy-8: (RNAi) WBPaper00028383; (RNAi) WBPaper00053771
- kcc-2: (allele) WBPaper00038249
- sex-1: (allele) WBPaper00003262
- xpo-1 (Exportin-1 C-terminal domain-containing protein;Importin N-terminal domain-containing protein): (RNAi) WBPaper00040559
- atp-2 (ATP synthase subunit beta, mitochondrial): (RNAi) WBPaper00040984; (RNAi) WBPaper00045028; (RNAi) WBPaper00045829; 1 more
- haps-1: (RNAi) WBPaper00046421
- C54C6.4: (RNAi) WBPaper00046421
- madf-8: (RNAi) WBPaper00048645
- pigl-1: (RNAi) WBPaper00045028
- F17C11.14 (ncRNA): (RNAi) WBPaper00039783; (RNAi) WBPaper00041034
- vps-41: (RNAi) WBPaper00041129
- tgs-1: (RNAi) WBPaper00028383; (RNAi) WBPaper00026593
- alkb-1: (RNAi) WBPaper00057256
- csn-6: (RNAi) WBPaper00036765
- F56G4.8: (allele) WBPaper00057217
- pqn-41: (RNAi) WBPaper00040559
- daf-2: (allele) WBPaper00031997; (allele) WBPaper00040863; (RNAi) WBPaper00032062; 4 more
- R13H8.5: (allele) WBPaper00031230
- klf-3: (RNAi) WBPaper00040863; (RNAi) WBPaper00053771
- Y57G11C.3 (Putative 6-phosphogluconolactonase): (RNAi) WBPaper00036765
- rpl-37.2: (RNAi) WBPaper00040559
- ruvb-1: (RNAi) WBPaper00028383; (RNAi) WBPaper00026593; (RNAi) WBPaper00040559; 1 more
- nosr-1: (RNAi) WBPaper00048645
- sdz-20: (RNAi) WBPaper00046421
- nfs-1: (RNAi) WBPaper00040984
- bckd-1B: (RNAi) WBPaper00042204
- R186.3: (RNAi) WBPaper00042355
- ptc-3: (RNAi) WBPaper00028383
- taf-6.1: (RNAi) WBPaper00049830
- sknr-1: (RNAi) WBPaper00040559
- isp-1: (allele) WBPaper00041212; (RNAi) WBPaper00049830; (RNAi) WBPaper00029298; 1 more
- tomm-20: (RNAi) WBPaper00038075
- C05C8.7: (RNAi) WBPaper00046421
- gsp-2: (RNAi) WBPaper00040984; (RNAi) WBPaper00065308
- ran-3: (RNAi) WBPaper00026593
- ekl-4 (DNA methyltransferase 1-associated protein 1): (RNAi) WBPaper00065308
- csn-4: (RNAi) WBPaper00036765
- glf-1: (RNAi) WBPaper00046421
- phf-5: (RNAi) WBPaper00065308
- cwn-1: (RNAi) WBPaper00043969
- aak-2: (RNAi) WBPaper00065308
- cct-7: (RNAi) WBPaper00028383; (RNAi) WBPaper00042355
- ztf-23: (RNAi) WBPaper00040863
- eif-2Bgamma: (RNAi) WBPaper00026593
- K01A6.4: (RNAi) WBPaper00040559
- chil-6: (RNAi) WBPaper00046421
- lin-53: (RNAi) WBPaper00065308
- ndub-2: (RNAi) WBPaper00045028
- flr-1: (RNAi) WBPaper00040984; (RNAi) WBPaper00056338
- epic-1: (RNAi) WBPaper00046421
- C06A1.9: (RNAi) WBPaper00030999; (RNAi) WBPaper00041076; (RNAi) WBPaper00041269
- dnj-25: (RNAi) WBPaper00033449
- pals-14: (RNAi) WBPaper00063999
- set-21: (RNAi) WBPaper00065308
- pbo-1: (RNAi) WBPaper00040984; (RNAi) WBPaper00056338
- klp-4: (allele) WBPaper00049891
- Y17G9B.5: (RNAi) WBPaper00045028
- apx-1: (RNAi) WBPaper00034675
- ant-1.1: (RNAi) WBPaper00045028
- sti-1 (Stress-induced-phosphoprotein 1): (RNAi) WBPaper00056903
- ero-1: (RNAi) WBPaper00024269; (RNAi) WBPaper00040582
- haf-1: (allele) WBPaper00043917
- gei-17 (E3 SUMO-protein ligase gei-17): (RNAi) WBPaper00040863; (RNAi) WBPaper00048645
- rabr-2: (RNAi) WBPaper00041065
- cox-4: (RNAi) WBPaper00024269; (RNAi) WBPaper00049830; (RNAi) WBPaper00029298
- cdc-37 (Hsp90 chaperone protein kinase-targeting subunit;putative Hsp90 co-chaperone cdc37): (RNAi) WBPaper00028383
- mdh-2 (Malate dehydrogenase, mitochondrial): (RNAi) WBPaper00042204
- alh-13: (RNAi) WBPaper00041034
- eps-8: (RNAi) WBPaper00040984
- rict-1: (allele) WBPaper00045812
- nhr-154: (RNAi) WBPaper00048645
- eif-2gamma: (RNAi) WBPaper00028383; (RNAi) WBPaper00040984
- K12H4.6: (RNAi) WBPaper00063999
- cdk-8: (allele) WBPaper00048990
- F10E9.4: (RNAi) WBPaper00040559
- dpy-20: (RNAi) WBPaper00026593
- scpl-4: (RNAi) WBPaper00041370
- E02H1.1: (RNAi) WBPaper00026593; (RNAi) WBPaper00040559
- clk-1 (NADPH-dependent 3-demethoxyubiquinone 3-hydroxylase, mitochondrial): (allele) WBPaper00041370
- M03C11.3 (PH domain-containing protein): (RNAi) WBPaper00026593
- M03F4.6 (EB domain-containing protein): (RNAi) WBPaper00049531
- rpac-40: (RNAi) WBPaper00040559
- acdh-11: (allele) WBPaper00046830; (RNAi) WBPaper00046830
- csn-3 (COP9 signalosome complex subunit 3): (RNAi) WBPaper00036765
- pigb-1: (RNAi) WBPaper00036765; (RNAi) WBPaper00040559; (RNAi) WBPaper00041034
- F45E12.5 (60S ribosomal protein L23;Large ribosomal subunit protein uL14m): (RNAi) WBPaper00045028
- F39F10.4: (RNAi) WBPaper00046421
- wdr-46: (RNAi) WBPaper00032980
- mdt-29: (RNAi) WBPaper00065308
- rle-1: (allele) WBPaper00029081
- npl-4.2: (RNAi) WBPaper00041269
- sdf-9: (allele) WBPaper00031480
- spg-7 (AFG3-like protein spg-7): (RNAi) WBPaper00024269; (RNAi) WBPaper00035985; (RNAi) WBPaper00027723; 7 more
- Y53G8AR.6: (RNAi) WBPaper00046421
- hsp-6: (allele) WBPaper00056290; (RNAi) WBPaper00024269; (RNAi) WBPaper00036083; 5 more
- rnf-121: (allele) WBPaper00036076; (RNAi) WBPaper00036076
- eef-2: (RNAi) WBPaper00039783; (RNAi) WBPaper00040984; (RNAi) WBPaper00041034; 1 more
- ceh-18: (RNAi) WBPaper00040863; (RNAi) WBPaper00049830
- Y73F8A.32 (uncharacterized protein): (RNAi) WBPaper00046421
- imb-2: (RNAi) WBPaper00028383; (RNAi) WBPaper00026593
- mir-250: (RNAi) WBPaper00030999; (RNAi) WBPaper00041269
- hda-3: (RNAi) WBPaper00026593
- Y39B6A.13 (RsbRD_N domain-containing protein): (RNAi) WBPaper00046421
- dpy-2: (allele) WBPaper00058872; (RNAi) WBPaper00053771
- nuo-6: (RNAi) WBPaper00024269; (RNAi) WBPaper00049830; (RNAi) WBPaper00048512
- ceh-74: (RNAi) WBPaper00046421
- gtf-2H2C: (RNAi) WBPaper00049830
- his-39: (RNAi) WBPaper00041034
- T25B9.9: (RNAi) WBPaper00046421; (RNAi) WBPaper00040984; (RNAi) WBPaper00045829
- zfp-1: (RNAi) WBPaper00026593; (RNAi) WBPaper00065308
- mut-15 (MUTator): (RNAi) WBPaper00026593
- isw-1: (RNAi) WBPaper00040863; (RNAi) WBPaper00065308
- sel-1 (S5 DRBM domain-containing protein): (RNAi) WBPaper00041269; (RNAi) WBPaper00046421
- hpd-1: (RNAi) WBPaper00064111
- K02E2.1: (RNAi) WBPaper00046421
- daf-25 (Dauer abnormal formation protein 25): (RNAi) WBPaper00046421
- rnr-2: (RNAi) WBPaper00041034
- mrpl-2: (RNAi) WBPaper00045028
- mdt-15: (allele) WBPaper00056290; (RNAi) WBPaper00041034; (RNAi) WBPaper00042355; 1 more
- Y47G6A.36: (RNAi) WBPaper00045829
- cgh-1: (RNAi) WBPaper00032974
- cdl-1: (RNAi) WBPaper00026593
- nth-1 (Endonuclease III homolog): (RNAi) WBPaper00036135
- pept-1 (Peptide transporter family 1): (RNAi) WBPaper00040984; (RNAi) WBPaper00046884
- vsra-1: (RNAi) WBPaper00026593
- atp-4: (RNAi) WBPaper00040984; (RNAi) WBPaper00045028; (RNAi) WBPaper00049830
- cids-2: (RNAi) WBPaper00041428
- cct-3: (RNAi) WBPaper00042355
- mccc-1: (allele) WBPaper00042204; (RNAi) WBPaper00042204
- lin-26: (RNAi) WBPaper00048645
- nhr-34: (RNAi) WBPaper00048645
- F38A1.8: (RNAi) WBPaper00042355
- let-4: (RNAi) WBPaper00049531
- rike-1: (RNAi) WBPaper00041370; (RNAi) WBPaper00042355
- pan-1: (RNAi) WBPaper00028383; (RNAi) WBPaper00040984; (RNAi) WBPaper00049531
- B0250.18: (RNAi) WBPaper00046421
- vep-1: (RNAi) WBPaper00048645
- set-9 (Histone-lysine N-methyltransferase set-9): (RNAi) WBPaper00065308
- cars-1: (RNAi) WBPaper00040559; (RNAi) WBPaper00040984; (RNAi) WBPaper00041034
- Y32H12A.6: (RNAi) WBPaper00046421
- F54E7.10 (ncRNA): (RNAi) WBPaper00040559
- cash-1: (RNAi) WBPaper00046421
- erfa-1: (RNAi) WBPaper00041034
- K12H6.2: (RNAi) WBPaper00046421
- ubc-7: (RNAi) WBPaper00040559
- sar-1: (RNAi) WBPaper00031857
- hda-4 (Histone deacetylase 4): (RNAi) WBPaper00065308
- Y47G6A.9: (RNAi) WBPaper00046421
- lmn-1: (allele) WBPaper00040258
- K12H4.3 (Ribosome biogenesis protein BRX1 homolog): (RNAi) WBPaper00040559
- vps-11: (RNAi) WBPaper00041129
- ddx-52: (RNAi) WBPaper00046421
- sel-10: (RNAi) WBPaper00041144
- nlp-40 (Peptide P4): (RNAi) WBPaper00040984
- pmk-3: (RNAi) WBPaper00049830
- pdi-6: (RNAi) WBPaper00044826
- fars-3: (RNAi) WBPaper00028383; (RNAi) WBPaper00041034
- rhy-1: (RNAi) WBPaper00028496; (RNAi) WBPaper00066133
- vha-17 (V-type proton ATPase subunit e): (RNAi) WBPaper00040559; (RNAi) WBPaper00040984
- lin-48: (RNAi) WBPaper00048645
- ptr-6: (RNAi) WBPaper00028383
- cyld-1: (RNAi) WBPaper00046421
- rpl-24: (RNAi) WBPaper00024269
- bus-24 (Post-GPI attachment to proteins factor 2-like): (RNAi) WBPaper00028383
- F46B6.9: (RNAi) WBPaper00046421
- mrpl-10: (RNAi) WBPaper00045028
- taf-1: (RNAi) WBPaper00049830
- pry-1: (allele) WBPaper00025199; (RNAi) WBPaper00036044
- dars-1: (RNAi) WBPaper00041034; (RNAi) WBPaper00042355
- tald-1: (RNAi) WBPaper00045028
- sna-3: (RNAi) WBPaper00028383
- ceh-57: (RNAi) WBPaper00040863
- clik-1 (Calponin-like protein OV9M): (RNAi) WBPaper00046421
- cdo-1: (RNAi) WBPaper00046421
- ttc-4: (RNAi) WBPaper00036765
- Y92H12BL.1: (RNAi) WBPaper00040559
- lin-41: (RNAi) WBPaper00040984
- F52E1.17: (RNAi) WBPaper00046421
- cts-1: (RNAi) WBPaper00041034; (RNAi) WBPaper00042204
- Y44F5A.1: (RNAi) WBPaper00040559
- smo-1: (RNAi) WBPaper00035100
- mkk-4: (RNAi) WBPaper00049830
- daf-3: (RNAi) WBPaper00027683; (RNAi) WBPaper00038374
- elo-5: (RNAi) WBPaper00040984; (RNAi) WBPaper00024532
- pdcd-2: (RNAi) WBPaper00036765; (RNAi) WBPaper00040559
- rps-28: (RNAi) WBPaper00040559
- rpl-8: (RNAi) WBPaper00040559
- ndua-1: (RNAi) WBPaper00045028
- ubr-1: (RNAi) WBPaper00028383
- unc-45: (RNAi) WBPaper00042355
- ztf-2: (RNAi) WBPaper00027683
- nbs-1: (RNAi) WBPaper00040559; (RNAi) WBPaper00040984
- cey-4: (RNAi) WBPaper00040863
- eif-3.F: (RNAi) WBPaper00028383
- sgk-1: (allele) WBPaper00045812; (RNAi) WBPaper00031617
- T07D10.3: (RNAi) WBPaper00046421
- serr-1: (RNAi) WBPaper00046421
- gspd-1: (RNAi) WBPaper00036765
- slc-25A42: (RNAi) WBPaper00026593
- let-607: (RNAi) WBPaper00040863; (RNAi) WBPaper00048645; (RNAi) WBPaper00042355
- iars-1 (Isoleucine--tRNA ligase, cytoplasmic): (RNAi) WBPaper00028383; (RNAi) WBPaper00041034
- ttll-15: (RNAi) WBPaper00046421
- ZK1127.3: (RNAi) WBPaper00026593
- cir-1: (RNAi) WBPaper00065308
- ceh-13: (RNAi) WBPaper00040280
- slc-17.7: (RNAi) WBPaper00046421
- lin-10: (RNAi) WBPaper00049830
- sams-5: (allele) WBPaper00042204; (RNAi) WBPaper00042204
- C34B2.4: (RNAi) WBPaper00042204
- npl-4.1: (RNAi) WBPaper00041269
- dpy-9: (allele) WBPaper00058872; (RNAi) WBPaper00028383; (RNAi) WBPaper00053771
- cmd-1: (RNAi) WBPaper00040984
- lin-5 (Spindle apparatus protein lin-5): (RNAi) WBPaper00026593
- Y61A9LA.10: (RNAi) WBPaper00026593; (RNAi) WBPaper00040559; (RNAi) WBPaper00063999
- cyc-1: (RNAi) WBPaper00024269; (RNAi) WBPaper00049830; (RNAi) WBPaper00029298
- sre-3: (RNAi) WBPaper00046421
- skn-1: (allele) WBPaper00057217; (RNAi) WBPaper00036083; (RNAi) WBPaper00048645; 1 more
- sec-61.G (Protein transport protein Sec61 subunit gamma): (RNAi) WBPaper00040984
- pafo-1: (RNAi) WBPaper00028383; (RNAi) WBPaper00065308
- ceh-32: (RNAi) WBPaper00040280
- ubc-1 (Ubiquitin-conjugating enzyme E2 1): (RNAi) WBPaper00028383; (RNAi) WBPaper00065308
- gnrr-4: (RNAi) WBPaper00046421
- rps-5: (RNAi) WBPaper00040559; (RNAi) WBPaper00040984
- cbl-1: (allele) WBPaper00042204
- jnk-1: (RNAi) WBPaper00049830
- daf-11: (allele) WBPaper00038115
- set-16: (RNAi) WBPaper00026593
- cacn-1 (Splicing factor Cactin): (RNAi) WBPaper00045459
- gpa-3: (allele) WBPaper00051284
- T25G3.3: (RNAi) WBPaper00026593; (RNAi) WBPaper00040559
- mrps-6: (RNAi) WBPaper00024269
- F47B7.2: (RNAi) WBPaper00046421
- F48A9.6: (RNAi) WBPaper00048645
- mes-4: (RNAi) WBPaper00026593
- fos-1: (RNAi) WBPaper00048645
- rpl-10a: (RNAi) WBPaper00040984
- F08B1.8: (RNAi) WBPaper00041045
- C29E4.12: (RNAi) WBPaper00063999
- osm-7: (RNAi) WBPaper00028383
- snr-5: (RNAi) WBPaper00028383; (RNAi) WBPaper00041129
- F45H10.2: (RNAi) WBPaper00045028
- bli-4 (Endoprotease bli-4): (RNAi) WBPaper00046421; (RNAi) WBPaper00053771
- ceh-36: (RNAi) WBPaper00040280
- cdc-48.2 (Transitional endoplasmic reticulum ATPase homolog 2): (RNAi) WBPaper00030999; (RNAi) WBPaper00041076; (RNAi) WBPaper00041269
- F52D10.2: (RNAi) WBPaper00046421
- slc-9B.2 (Cation/H+ exchanger transmembrane domain-containing protein): (RNAi) WBPaper00046421
- nhr-6: (RNAi) WBPaper00048645
- dlat-1: (RNAi) WBPaper00041034; (RNAi) WBPaper00042204
- byn-1: (RNAi) WBPaper00040559
- rpl-37.1: (RNAi) WBPaper00040559
- dro-1 (Protein Dr1): (RNAi) WBPaper00048645
- R12A1.3: (RNAi) WBPaper00046421
- ruvb-2: (RNAi) WBPaper00028383; (RNAi) WBPaper00026593; (RNAi) WBPaper00046421
- apy-1: (RNAi) WBPaper00031456
- R13H8.6: (allele) WBPaper00031230
- pqn-70: (RNAi) WBPaper00026593
- flh-1: (allele) WBPaper00040526; (RNAi) WBPaper00032187
- nst-1: (RNAi) WBPaper00040559
- csn-1: (RNAi) WBPaper00036765
- ltah-1.2: (RNAi) WBPaper00040287
- arg-1: (RNAi) WBPaper00034675
- irx-1: (RNAi) WBPaper00040863; (RNAi) WBPaper00048645
- lpd-5: (RNAi) WBPaper00024269; (RNAi) WBPaper00049830
- Y24D9A.9: (RNAi) WBPaper00040559
- pcyt-1: (RNAi) WBPaper00040984; (RNAi) WBPaper00041034; (RNAi) WBPaper00040386
- chaf-1: (RNAi) WBPaper00065308
- elo-2: (RNAi) WBPaper00031804
- sel-2: (RNAi) WBPaper00063999
- gfl-1: (RNAi) WBPaper00026593; (RNAi) WBPaper00065308
- cyn-11: (RNAi) WBPaper00042355
- hmg-6: (RNAi) WBPaper00040863
- mrps-9 (Small ribosomal subunit protein uS9m): (RNAi) WBPaper00045028
- gob-1: (RNAi) WBPaper00028383
- asg-1: (RNAi) WBPaper00024269; (RNAi) WBPaper00045028; (RNAi) WBPaper00049830
- his-7 (Histone H2A): (RNAi) WBPaper00041034; (RNAi) WBPaper00053402
- hsp-90 (Heat shock protein 90): (RNAi) WBPaper00042355
- sws-1: (RNAi) WBPaper00045028
- F16B12.6: (RNAi) WBPaper00048645
- mtk-1: (RNAi) WBPaper00026593
- wars-1: (RNAi) WBPaper00028383
- prx-12: (RNAi) WBPaper00063999
- mrpl-22: (RNAi) WBPaper00045028
- ech-6: (RNAi) WBPaper00036765; (RNAi) WBPaper00042204; (RNAi) WBPaper00045028
- cul-1: (RNAi) WBPaper00049830
- snr-7: (RNAi) WBPaper00028383; (RNAi) WBPaper00026593
- F26D10.24: (RNAi) WBPaper00028383; (RNAi) WBPaper00036083; (RNAi) WBPaper00042355
- lsy-12: (RNAi) WBPaper00065308
- hsf-1: (allele) WBPaper00056554; (RNAi) WBPaper00028383; (RNAi) WBPaper00049830
- tars-1: (RNAi) WBPaper00041129; (RNAi) WBPaper00040984; (RNAi) WBPaper00041034
- ubxn-4: (RNAi) WBPaper00035294
- mrpl-23: (RNAi) WBPaper00024269
- taf-11.1 (Transcription initiation factor TFIID subunit 11): (RNAi) WBPaper00049830
- snt-4: (RNAi) WBPaper00046421
- nhr-165: (RNAi) WBPaper00040863
- eel-1: (RNAi) WBPaper00046421; (RNAi) WBPaper00042204
- T17H7.7: (RNAi) WBPaper00046421
- bath-38: (RNAi) WBPaper00046421
- cyp-37A1: (RNAi) WBPaper00046421
- his-68: (RNAi) WBPaper00041034
- use-1: (RNAi) WBPaper00028383
- F56C9.12: (RNAi) WBPaper00040984; (RNAi) WBPaper00065308
- gsr-1: (RNAi) WBPaper00036765; (RNAi) WBPaper00042271
- hsp-60: (RNAi) WBPaper00024269; (RNAi) WBPaper00035985; (RNAi) WBPaper00027723; 3 more
- dyn-1: (RNAi) WBPaper00028383
- emb-9 (Collagen alpha-1(IV) chain): (RNAi) WBPaper00040559
- lit-1 (Serine/threonine kinase NLK): (allele) WBPaper00045459; (RNAi) WBPaper00036044
- clsp-1: (RNAi) WBPaper00024269
- atp-1: (RNAi) WBPaper00024269; (RNAi) WBPaper00040984; (RNAi) WBPaper00045028; 1 more
- Y59A8A.8: (RNAi) WBPaper00036765
- dpy-7: (allele) WBPaper00053771; (RNAi) WBPaper00028383; (RNAi) WBPaper00053771; 1 more
- mek-5: (RNAi) WBPaper00046421
- sgt-1: (RNAi) WBPaper00042355
- eif-6: (RNAi) WBPaper00040559
- let-756 (Protein let-756): (RNAi) WBPaper00063999
- rha-2: (RNAi) WBPaper00026593; (RNAi) WBPaper00040559
- mct-6: (RNAi) WBPaper00036765
- tkt-1: (RNAi) WBPaper00036765; (RNAi) WBPaper00040984; (RNAi) WBPaper00045028; 1 more
- nhr-86: (allele) WBPaper00036254
- ced-4: (RNAi) WBPaper00046421
- rpn-6.1 (putative 26S proteasome regulatory subunit rpn-6.1): (RNAi) WBPaper00028383; (RNAi) WBPaper00040984; (RNAi) WBPaper00042355; 1 more
- pha-4: (RNAi) WBPaper00048645
- Y45F10D.7: (RNAi) WBPaper00040559
- ufd-3: (RNAi) WBPaper00046421
- T24H10.1: (RNAi) WBPaper00049830
- lin-35: (RNAi) WBPaper00028406; (RNAi) WBPaper00041428
- gclm-1: (RNAi) WBPaper00036765
- pag-3: (allele) WBPaper00033045
- set-26: (RNAi) WBPaper00065308
- ubc-13: (RNAi) WBPaper00045692
- C31H5.6 (BAAT/Acyl-CoA thioester hydrolase C-terminal domain-containing protein;BAAT/acyl-CoA thioester hydrolase protein): (RNAi) WBPaper00046421
- D1054.3: (RNAi) WBPaper00036765
- ntl-9: (RNAi) WBPaper00065308
- vha-1: (RNAi) WBPaper00043917
- srpa-72: (RNAi) WBPaper00042355
- vha-12: (RNAi) WBPaper00040984
- nduf-11 (Complex I-B14.7): (RNAi) WBPaper00045028
- fkh-10: (RNAi) WBPaper00040863
- nhr-23: (RNAi) WBPaper00028383; (RNAi) WBPaper00040984; (RNAi) WBPaper00048645
- dcr-1: (RNAi) WBPaper00028406; (RNAi) WBPaper00026593
- csr-1: (RNAi) WBPaper00046421
- hda-2 (Putative histone deacetylase 2): (RNAi) WBPaper00036765; (RNAi) WBPaper00065308
- C46H11.6: (RNAi) WBPaper00046421
- ndub-7: (RNAi) WBPaper00024269; (RNAi) WBPaper00045028; (RNAi) WBPaper00049830; 1 more
- pign-1: (RNAi) WBPaper00040863; (RNAi) WBPaper00040984
- slc-25A37: (RNAi) WBPaper00045028
- cul-3 (Cullin family profile domain-containing protein;Cullin neddylation domain-containing protein;Cullin-3): (RNAi) WBPaper00006054
- pbs-3: (allele) WBPaper00056554; (RNAi) WBPaper00036083; (RNAi) WBPaper00042355
- ctl-3: (allele) WBPaper00041478
- Y47G6A.15: (RNAi) WBPaper00045829
- daf-7: (allele) WBPaper00057227
- lin-17 (Frizzled-4): (RNAi) WBPaper00046421; (RNAi) WBPaper00036044
- snu-66: (RNAi) WBPaper00028383
- Y60A9.3: (RNAi) WBPaper00040863
- daf-18: (RNAi) WBPaper00031230
- sars-2: (RNAi) WBPaper00040559; (RNAi) WBPaper00045028
- sru-15: (RNAi) WBPaper00046421
- F54E7.11: (RNAi) WBPaper00040559
- his-50: (RNAi) WBPaper00041034
- pif-1: (RNAi) WBPaper00024269
- R12E2.17: (RNAi) WBPaper00032980; (RNAi) WBPaper00036083; (RNAi) WBPaper00042355
- lsy-22: (RNAi) WBPaper00024269
- prdx-2: (RNAi) WBPaper00032399
- adk-1: (RNAi) WBPaper00040984
- ceh-20: (RNAi) WBPaper00040280
- ztf-22: (RNAi) WBPaper00040863; (RNAi) WBPaper00048645
- Y95D11A.1: (RNAi) WBPaper00063999
- alg-1 (Protein argonaute-1): (RNAi) WBPaper00028406
- vhl-1 (von Hippel-Lindau tumor suppressor homolog): (allele) WBPaper00036343; (RNAi) WBPaper00066133
- C16A3.5: (RNAi) WBPaper00045028; (RNAi) WBPaper00049830
- kgb-1: (allele) WBPaper00043917; (RNAi) WBPaper00049830
- phkg-1: (RNAi) WBPaper00040984
- sca-1: (RNAi) WBPaper00025202; (RNAi) WBPaper00046421; (RNAi) WBPaper00040984; 1 more
- C23H5.8: (RNAi) WBPaper00042204
- W10G11.19: (RNAi) WBPaper00025202
- nuo-5: (RNAi) WBPaper00049830
- D2096.14: (RNAi) WBPaper00026593
- fasn-1: (RNAi) WBPaper00028383; (RNAi) WBPaper00037955; (RNAi) WBPaper00040984; 1 more
- Y54G9A.7: (RNAi) WBPaper00045028
- F26E4.14: (RNAi) WBPaper00024269; (RNAi) WBPaper00042524; (RNAi) WBPaper00041370; 8 more
- rsd-2: (RNAi) WBPaper00026593
- dpy-11: (RNAi) WBPaper00053771
- smg-2: (RNAi) WBPaper00026593; (RNAi) WBPaper00040559
- Y24D9A.10: (RNAi) WBPaper00040559
- lin-13: (RNAi) WBPaper00028369; (RNAi) WBPaper00063999
- rsp-8: (RNAi) WBPaper00028383
- dve-1 (Homeobox protein dve-1): (RNAi) WBPaper00048645
- lonp-1: (RNAi) WBPaper00041370
- F32D8.13: (RNAi) WBPaper00040984
- perm-3: (RNAi) WBPaper00042060
- mdt-18: (RNAi) WBPaper00026593
- snrp-3: (RNAi) WBPaper00040559
- crt-1: (RNAi) WBPaper00025202; (RNAi) WBPaper00041076; (RNAi) WBPaper00041065
- ZK218.3: (RNAi) WBPaper00046421
- T22C1.1: (RNAi) WBPaper00063999
- emc-6: (RNAi) WBPaper00042060; (RNAi) WBPaper00045028
- W02D9.2: (RNAi) WBPaper00046421
- spk-1: (RNAi) WBPaper00040984
- his-47: (RNAi) WBPaper00041034
- repo-1: (RNAi) WBPaper00040863; (RNAi) WBPaper00040559
- mbr-1: (RNAi) WBPaper00048645
- nhr-67: (RNAi) WBPaper00035457
- H41C03.1: (RNAi) WBPaper00040984
- osgn-1 (FAD/NAD(P)-binding domain-containing protein;Oxidative stress induced growth inhibitor homolog osgn-1;Pyr_redox_2 domain-containing protein): (RNAi) WBPaper00036765
- crh-1: (allele) WBPaper00049891
- T10B5.4: (RNAi) WBPaper00040984
- T23D8.3: (RNAi) WBPaper00026593
- asd-1: (RNAi) WBPaper00046421
- aex-2 (G-protein coupled receptor aex-2): (RNAi) WBPaper00046421
- dlat-2: (RNAi) WBPaper00042204
- nars-1: (RNAi) WBPaper00028383; (RNAi) WBPaper00041034
- acdh-4 (Short/branched chain specific acyl-CoA dehydrogenase, mitochondrial): (RNAi) WBPaper00028383; (RNAi) WBPaper00040559
- W03C9.5: (RNAi) WBPaper00036347
- eef-1A.2: (RNAi) WBPaper00039783; (RNAi) WBPaper00041034
- ire-1: (RNAi) WBPaper00049830
- nduf-2.2: (RNAi) WBPaper00045028; (RNAi) WBPaper00049830
- his-8: (RNAi) WBPaper00041034
- drl-1: (RNAi) WBPaper00040984
- ril-1 (RNAi-Induced Longevity): (RNAi) WBPaper00045028
- nhr-101: (allele) WBPaper00048645; (RNAi) WBPaper00048645
- Y54G11A.22: (allele) WBPaper00041478
- K07A1.10 (Large ribosomal subunit protein mL64): (RNAi) WBPaper00046421
- rpn-11: (allele) WBPaper00056554; (RNAi) WBPaper00036083; (RNAi) WBPaper00042355; 1 more
- mrps-5: (RNAi) WBPaper00045028; (RNAi) WBPaper00049830; (RNAi) WBPaper00053402
- phf-30: (RNAi) WBPaper00026593
- C37C3.2 (Eukaryotic translation initiation factor 5): (RNAi) WBPaper00028383; (RNAi) WBPaper00041034
- nhr-88: (RNAi) WBPaper00046421
- rpn-7: (RNAi) WBPaper00032980; (RNAi) WBPaper00042355
- Y80D3A.22: (allele) WBPaper00052885
- fbf-2 (Fem-3 mRNA-binding factor 2): (RNAi) WBPaper00032220
- etfb-1: (RNAi) WBPaper00042204
- rde-1: (RNAi) WBPaper00026593
- mdt-4: (RNAi) WBPaper00065308
- rpn-2: (RNAi) WBPaper00028383; (RNAi) WBPaper00032980; (RNAi) WBPaper00039783; 3 more
- ceh-12: (RNAi) WBPaper00040280
- cec-4: (RNAi) WBPaper00065308
- tatn-1: (RNAi) WBPaper00064111
- pyp-1: (RNAi) WBPaper00046421; (RNAi) WBPaper00042355
- metr-1: (allele) WBPaper00042204; (RNAi) WBPaper00042204
- Y39B6A.1: (RNAi) WBPaper00028383
- T10E9.6: (RNAi) WBPaper00046421
- cpf-2: (RNAi) WBPaper00026593; (RNAi) WBPaper00049830
- rec-1: (RNAi) WBPaper00024269
- glp-1 (glp-1/Notch intracellular domain): (allele) WBPaper00032310; (RNAi) WBPaper00041034
- F14F3.5: (RNAi) WBPaper00046421
- noah-2: (RNAi) WBPaper00028383; (RNAi) WBPaper00046421
- lpd-6: (RNAi) WBPaper00040559
- emc-1: (RNAi) WBPaper00042060
- zfp-3: (RNAi) WBPaper00026593
- cyn-13: (RNAi) WBPaper00036765
- wah-1: (RNAi) WBPaper00045028
- ZK484.7: (RNAi) WBPaper00046421
- sek-6: (RNAi) WBPaper00046421
- vps-39: (RNAi) WBPaper00041129
- sma-5: (RNAi) WBPaper00049830
- twk-4: (RNAi) WBPaper00046421
- K04A8.1: (RNAi) WBPaper00046421
- R04F11.5 (Mitochondrial import inner membrane translocase subunit Tim29): (RNAi) WBPaper00063999
- hsp-75: (RNAi) WBPaper00033458; (RNAi) WBPaper00041076
- his-22: (RNAi) WBPaper00041034
- sdha-2: (RNAi) WBPaper00049830
- pbs-7: (RNAi) WBPaper00036083; (RNAi) WBPaper00042355
- smg-6: (allele) WBPaper00041065
- taf-5: (RNAi) WBPaper00049830; (RNAi) WBPaper00065308
- popl-1: (RNAi) WBPaper00040559
- arf-6: (RNAi) WBPaper00041065
- Y71H2AL.2: (RNAi) WBPaper00040984; (RNAi) WBPaper00056338
- ddl-1: (RNAi) WBPaper00046421
- cct-4: (RNAi) WBPaper00028383; (RNAi) WBPaper00041129; (RNAi) WBPaper00042355
- Y57E12AL.6: (RNAi) WBPaper00036765
- paa-1: (RNAi) WBPaper00026593
- prp-6: (RNAi) WBPaper00028383
- cdc-48.1: (RNAi) WBPaper00030999; (RNAi) WBPaper00041076; (RNAi) WBPaper00041269
- sel-11: (allele) WB:WBVar00250708; (RNAi) WBPaper00030999; (RNAi) WBPaper00041269
- dnj-11: (RNAi) WBPaper00046421
- mrpl-24 (Large ribosomal subunit protein uL24m): (RNAi) WBPaper00026593; (RNAi) WBPaper00046421; (RNAi) WBPaper00045028
- ceh-40: (RNAi) WBPaper00040280
- timm-17B.1: (RNAi) WBPaper00045028
- Y22D7AL.10: (RNAi) WBPaper00045028
- rps-21: (RNAi) WBPaper00040559
- nhr-50: (RNAi) WBPaper00048645
- endu-2: (RNAi) WBPaper00028383
- der-2: (RNAi) WBPaper00033458; (RNAi) WBPaper00041076
- csn-5: (RNAi) WBPaper00036765
- rde-4: (RNAi) WBPaper00026593; (RNAi) WBPaper00040559
- Y56A3A.30: (RNAi) WBPaper00046421
- cox-5A: (RNAi) WBPaper00045028; (RNAi) WBPaper00049830
- maph-1.1: (RNAi) WBPaper00056338
- fat-6: (RNAi) WBPaper00040984
- sftb-1 (Splicing factor 3B subunit 1 domain-containing protein): (RNAi) WBPaper00028383; (RNAi) WBPaper00040984; (RNAi) WBPaper00045829
- Y119C1B.3: (RNAi) WBPaper00046421
- taf-12 (Transcription initiation factor TFIID subunit 12): (RNAi) WBPaper00049830
- T26C5.2: (RNAi) WBPaper00028383
- ftt-2: (RNAi) WBPaper00028791
- anr-23: (RNAi) WBPaper00046421
- tag-151: (RNAi) WBPaper00040559
- gly-14: (RNAi) WBPaper00046421
- pept-3: (RNAi) WBPaper00040559
- jamp-1: (allele) WBPaper00032177
- nmt-1: (RNAi) WBPaper00046421
- egl-18: (RNAi) WBPaper00032062
- wdr-12: (RNAi) WBPaper00046421
- uba-1: (RNAi) WBPaper00042355
- fah-1: (RNAi) WBPaper00036765; (RNAi) WBPaper00036083; (RNAi) WBPaper00040984; 1 more
- eif-3.B: (RNAi) WBPaper00028383
- garr-1: (RNAi) WBPaper00040559
- emc-3: (RNAi) WBPaper00042060
- snap-29 (Soluble NSF attachment protein 29): (RNAi) WBPaper00041129
- C38C6.3: (RNAi) WBPaper00028383
- npp-16: (RNAi) WBPaper00026593
- K02F6.5: (RNAi) WBPaper00040863
- Y71F9AL.12: (RNAi) WBPaper00040984
- his-18: (RNAi) WBPaper00041034
- mua-6: (RNAi) WBPaper00053771
- let-711: (RNAi) WBPaper00028383; (RNAi) WBPaper00065308
- haf-4: (RNAi) WBPaper00026593
- Y54G11A.24: (allele) WBPaper00041478
- ekl-1: (RNAi) WBPaper00026593
- fars-1 (phenylalanine--tRNA ligase): (RNAi) WBPaper00028383; (RNAi) WBPaper00024269; (RNAi) WBPaper00041034
- eri-3: (RNAi) WBPaper00049830
- sco-1: (RNAi) WBPaper00045028
- Y53F4A.2 (uncharacterized protein): (RNAi) WBPaper00046421
- C47E8.11: (RNAi) WBPaper00042355
- eef-1G: (RNAi) WBPaper00039783; (RNAi) WBPaper00041034
- dhs-19: (RNAi) WBPaper00042204
- ncbp-2: (RNAi) WBPaper00028383; (RNAi) WBPaper00026593
- rpl-9 (Large ribosomal subunit protein uL6): (RNAi) WBPaper00040559
- his-61: (RNAi) WBPaper00041034
- cwn-2 (Protein Wnt-2): (RNAi) WBPaper00043969
- hmgs-1 (Hydroxymethylglutaryl-CoA synthase): (RNAi) WBPaper00040984; (RNAi) WBPaper00049830
- smgl-2: (RNAi) WBPaper00040559
- rps-24: (RNAi) WBPaper00040559
- rbm-22: (RNAi) WBPaper00048645
- sars-1: (RNAi) WBPaper00028383; (RNAi) WBPaper00041034
- rps-15A: (RNAi) WBPaper00040559
- sop-2: (RNAi) WBPaper00065308
- nduf-7: (allele) WBPaper00046863; (RNAi) WBPaper00046863; (RNAi) WBPaper00045028
- rpt-4: (RNAi) WBPaper00039783; (RNAi) WBPaper00040984; (RNAi) WBPaper00042355
- frh-1: (RNAi) WBPaper00041842; (RNAi) WBPaper00033127; (RNAi) WBPaper00029298
- cox-7C: (RNAi) WBPaper00024269; (RNAi) WBPaper00045028; (RNAi) WBPaper00049830; 1 more
- rps-17: (RNAi) WBPaper00040559
- K05C4.2: (allele) WBPaper00049977
- tdo-2: (RNAi) WBPaper00028383
- kin-2: (RNAi) WBPaper00045710
- smg-1: (allele) WBPaper00041065; (RNAi) WBPaper00040559
- snr-3: (RNAi) WBPaper00028383
- ech-1.2: (RNAi) WBPaper00024269
- his-66: (RNAi) WBPaper00041034
- his-33: (RNAi) WBPaper00041034
- mrps-30: (RNAi) WBPaper00024269; (RNAi) WBPaper00045028
- aars-2: (RNAi) WBPaper00041034
- pgal-1: (RNAi) WBPaper00046421
- ufd-2: (RNAi) WBPaper00041269
- W09C3.3: (RNAi) WBPaper00046421
- paqr-1: (allele) WBPaper00051473
- hlh-28: (RNAi) WBPaper00042178
- apm-3: (RNAi) WBPaper00041129
- tceb-3: (RNAi) WBPaper00026593
- tomm-40: (allele) WBPaper00038075; (RNAi) WBPaper00038075; (RNAi) WBPaper00041370
- K11D9.5: (RNAi) WBPaper00025202; (RNAi) WBPaper00046421; (RNAi) WBPaper00040984; 1 more
- Y81G3A.4: (RNAi) WBPaper00046421
- mrps-2: (RNAi) WBPaper00045028
- T16G1.4: (RNAi) WBPaper00049830
- alh-4: (RNAi) WBPaper00040984; (RNAi) WBPaper00049830
- rpl-36A: (RNAi) WBPaper00040559; (RNAi) WBPaper00040984
- dpl-1: (RNAi) WBPaper00049531
- vps-37: (RNAi) WBPaper00035888
- mtr-4: (RNAi) WBPaper00028383
- ckr-1: (RNAi) WBPaper00046421
- eak-3: (allele) WBPaper00031480
- his-52: (RNAi) WBPaper00041034
- sluh-7: (RNAi) WBPaper00028383
- gfat-1: (RNAi) WBPaper00046421

Phenotype: transgene expression increased
Any increase in the intensity of expression of a gene product produced by exogenous DNA that has been introduced into the organism compared to its expression in control animals.
Identifier: WBPhenotype:0001236
Parent terms: is a level of transgene expression variant
